Poliocitellus franklinii: curated Gene Ontology annotations
Source: UniProt-GOA
Evidence codes: ISS sequence or structural similarity

mitochondrial inner membrane (cellular component, GO:0005743)
- MT-CYB (Cytochrome b): located in, ISS
